Gene set: cdk9
Organism: Homo sapiens
Source: Harmonizome dataset GeneRIF Biological Term Annotations
Set type: biological term
Association: gene-biological term associations from literature-supported statements describing functions of genes
Measurement: association by literature curation
cyclin-dependent kinase 9. The protein encoded by this gene is a member of the cyclin-dependent protein kinase (CDK) family. CDK family members are highly similar to the gene products of S. cerevisiae cdc28, and S. pombe cdc2, and known as important cell cycle regulators. This kinase was found to be a component of the multiprotein complex TAK/P-TEFb, which is an elongation factor for RNA polymerase II-directed transcription and functions by phosphorylating the C-terminal domain of the largest subunit of RNA polymerase II. This protein forms a complex with and is regulated by its regulatory subunit cyclin T or cyclin K. HIV-1 Tat protein was found to interact with this protein and cyclin T, which suggested a possible involvement of this protein in AIDS. [provided by RefSeq, Jul 2008] (NCBI Entrez Gene Database, 1025)

Genes (45):
MIR874, AR, TAF7, CDK2, IRF3, UBR5, CDC20, CEBPB, KAT2A, CDKN1A, SKP2, CCNT2, BRD4, RN7SK, CCNT1, BMP2, EP300, UBE2A, CLK3, CDK9, CDC7, FGG, CCL2, KAT2B, CCNK,
STAT3, MCL1, PPM1A, KMT2A, CDK7, POLR2A, MMP9, NPAT, GATA4, IL6, TP53, PPM1B, ELL, HEXIM1, SEPTIN7, SMARCA4, XRCC6, HTATIP2, BMPR2, SUPT5H
